Gene list: midgut
Species: Homo sapiens
Database: Harmonizome dataset TISSUES Text-mining Tissue Protein Expression Evidence Scores
Description: The middle part of an alimentary canal. (BRENDA Tissue and Enzyme Source Ontology, BTO_0000863)
Set type: tissue
Association: protein-tissue associations from automated text-mining of biomedical literature
Measurement: association by text-mining

Genes (700):
ANPEP, GPR148, CTRL, SST, GSTA2, GSTA1, GSTA3, GSTA4, TREH, CHGA, LAP3, CTSL, CRY1, DNAH8, SPG7, ADSL, CAT, PGLYRP1, HPGDS, STRBP, SOD2, MUC3A, SLC4A11, GPX1, HSPA4,
DTX1, GPX5, GPX4, ALPG, ALPL, ALPP, LYZ, KLK11, MGAM, NPS, CST4, GSR, FTH1, PIF1, PPY, FTL, ATG3, MEN1, DECR1, GAST, SCP2, SERPINB1, HSP90AA1, CHMP4B, PLBD2,
MUC2, CYLD, DMAC2L, DYNC1LI1, PRSS1, LGALS4, SELENOM, APOE, MNX1, CHMP4A, LGMN, ATP11A, WFDC12, KIFC1, ACP3, LSG1, CTSS, PKM, TAC1, TMEM38A, CSN1S1, CDX2, PKLR, CYP20A1, GSTM2,
INS, G6PD, ELOA3P, ATP6V1A, DBI, YAP1, ATP5MC2, POR, ATP5MC1, CTSD, PPIF, PPIG, RACK1, CPA6, ENO2, UTP15, UNC93A, KHDRBS3, TPT1, SENP3, CPB1, ATP5MC3, ZFYVE9, GDAP1L1, ASTL,
LITAF, TXN, FCN3, GABARAP, RPL8, GFPT1, ATG101, MANBA, PYGB, PYGL, TMEM132D, FCN2, PYGM, CCK, C1R, CCDC85B, XDH, CALR, ELP5, GCC2, PHB1, VPS41, MPHOSPH6, PRDX4, GLUL,
ATP6V0A1, NPEPPS, CTSB, CLEC3A, TIMELESS, C21orf91, NOTCH1, IDH2, FAM168A, CST2, CLPS, CP, MPI, BIN2, CLEC2B, HSPD1, CLEC10A, TSPO, MDH1, ITGA2, GCG, HSPA12A, RAN, ANK1, SURF4,
DAO, GBP3, PNLIP, HMGA1, PPIL2, ASL, CHIT1, MIF, ALB, ATP12A, ATP4A, CALM3, CALM2, CALM1, TIMM50, CTRB2, SSTR2, SERPINB10, CTSH, DTX3, MDH2, CPAMD8, GLB1, CYB5A, RPL18,
ANKRD42, FOXF1, LRRC25, ECSIT, KIF16B, CTRB1, WFDC5, MCM8, REL, ASAP1, CRY2, MASP2, GOT2, USP1, GCC1, AGO2, ACADM, LGALS7, RAX2, IGHV3-30, GNPNAT1, ATG12, ZFR, RPL24, AGPAT4,
MTOR, MTSS1, HSPA8, GSS, LDLR, C20orf144, SYP, DICER1, RPL26, C16orf82, GRN, IGBP1, EGFR, GPSM2, TGM1, ACHE, CTSC, TUSC2, FUCA1, POU3F3, GANAB, CHGB, SELENOO, SLC17A1, SLC35A2,
RPS20, YJU2B, ERVW-1, MYCT1, GSTO1, BMP6, CSPP1, BIRC8, PLA2G1B, RPL23A, CYP2B6, ZMPSTE24, ATG7, ATP5F1B, CALCA, FABP9, TAF4, C1S, BARX1, MFF, NDUFAB1, PITX2, SERPINB8, BCHE, GSC2,
RAB32, MINDY3, HIVEP1, FRG1, FOXH1, TERF1, IFRD1, SERPINA4, PYY, SH2D3C, BOP1, SLC9A7, HK1, APC, CASP3, TSPAN3, TCF21, G6PC1, PDCD11, ETFB, ARPC5, CLOCK, GAPDH, HIBADH, NOX5,
SNRPA, CHST15, BMP4, USP9X, SHMT1, LMAN2, BTK, YME1L1, HMGCS1, EEF1A1, DDO, ST8SIA2, SOX14, CCS, DSCAM, SELENOT, FOXA2, IGF1, ADA, RPS15, GANC, FBP1, HMGCS2, KRT83, TMBIM6,
GPD1L, SGPP1, LGTN, NPY, PRDX5, SNRPD2, SOX10, RPS6KB1, TAP1, AKT1, DDX39A, FZD2, RPL10, MXD1, ACAA1, SLC25A3, PIGY, VWF, MPIG6B, ACTB, SELENOK, TUBA4A, FDPS, NOTUM, ONECUT2,
PPP1R14A, FOXM1, PFKM, TPM1, DNASE2, FLAD1, SHROOM3, TSN, NLRP4, NTS, ASB2, ACTG1, LONP1, SSBP1, RIPK1, ATP6V0B, EEF1A1P6, DNAJC5, ACTG2, ILF2, PGM3, ULK1, ATE1, C3, PRNT,
ELK3, BHMT, ASCC3, HBEGF, RNASEH2A, SENP6, ARPC2, DTL, EDF1, FUCA2, FMNL1, PLS1, RPS8, UBE2H, NOVA1, SCARB1, IRX5, MAN2A1, ISL1, ALDH6A1, RPN1, RBSN, RPS9, CARD17P, SLC15A1,
ATAD3C, TYR, PFN4, GPX3, LMLN, CS, CRADD, TSC2, MYO1B, HSPB8, NGDN, LXN, ARPC3, TMC1, ALDH4A1, PRAMEF20, FTSJ1, ARF4, UBP1, POLG2, IRAK4, MGST3, TOX, JAK2, DDX24,
FOXF2, A4GALT, ABR, TUBA1A, ACAT2, CASP2, CCNK, TBX1, SCG2, MLN, TGM6, MTX1, LCT, PGLYRP2, CFB, MSC, UGP2, DDX21, VILL, SLC2A2, RHEB, EIF4EBP2, GUSB, DNAI1, AHRR,
ACAT1, AMPD2, POLI, CPA2, GALNT12, CPD, MLH1, MSH2, TACR2, KRAS, NRAS, SLC11A2, HRAS, PMS2, HTR3A, TACR1, MSH6, TP53, REEP5, CDH3, SLC26A3, VIP, PMS1, AQP8, QRSL1,
FAM163A, PIK3CA, CTSV, DCLRE1C, PRCP, SNRPD1, LYPLA1, FFAR2, SLC4A4, TACR3, CDKN2A, CHAT, PLA2G2F, FNDC3A, CFTR, ODC1, PRSS58, HMGCR, MUC5B, RASSF2, NR1H4, CRH, PLA2G12B, POLR2F, PLA2G3,
SART1, WWC1, P4HTM, CALB1, MPRIP, PDZK1, CALB2, DDX52, PKNOX2, PRKG2, MUTYH, MUC6, CCKAR, CA8, RD3, KDELR1, SHMT2, TMEM11, GUCY2C, CYP27B1, TBX4, SLC9A3, TSC1, MVD, RASSF1,
MBD4, PTGDS, MUC1, ST13, SLC16A1, EXO1, CYP24A1, KRT20, KCNN3, PNOC, HTR6, EDNRB, ANO7L1, NPR1, RAD54B, AKR1C3, KRT7, KLHL2, SERPIND1, TRIM25, FFAR3, NQO1, MTHFR, TNFRSF17, WDR76,
IGF2, PIGP, TRPV6, SLC4A1, MPO, SLC5A8, HCAR2, PLA2G12A, WNT2B, HIC1, HNMT, SFRP1, CNOT2, FOS, CTNNB1, TRPM8, PCDH11Y, PCNA, LCOR, HVCN1, PER3, CYP7A1, TJP1, TGFBR2, PCDH11X,
STAM, CYP4F22, ADD1, GUCA2B, RBCK1, HOXD1, CRHR2, DROSHA, TBR1, NUP88, MYCL, ISX, VDR, WNT10A, TRPC7, SLC51B, XRCC3, OCLN, FHIT, EGOT, TIMP3, RUNX3, SMUG1, TGM2, CRHR1,
PPARGC1B, PRAC1, ARF1, H1-10, AQP4, NPPA, PCSK6, GNGT1, CACNA1G, PFKP, ABCG4, SORBS2, ZNF135, MUC4, AQP3, CDX1, AADACL3, PLA2G5, RACGAP1, DAPK1, PER2, EIF2S1, GPX2, CYP2E1, RPS2,
RAMP1, THBS3, CRIP1, RASSF5, CDH1, HOMER2, WRAP73, WWP1, CDX4, HABP2, SLC18A3, PLCG1, GHRL, TRPV1, PRSS3, BBS2, DMRT1, PANX1, SOS1, MUC13, APEH, ACE, CCND1, GPAM, NEUROG3,
OGFR, ASS1, CCKBR, CHN2, SLC51A, HSPA5, BAX, CLDN8, TMEM51, TYMS, SLC9A2, GRP, OGDH, STX1B, CFAP74, RPL5, TEAD2, PKN1, DNTT, CALCRL, CAMK2B, GM2A, PTGS2, NR3C2, SIGIRR,
PRMT2, OPRL1, B3GAT1, WTIP, MARVELD2, CLEC11A, NOXO1, FXYD3, BMPR1A, CD4, ADGRL1, H3-7, MKI67, NXN, H3-3A, H3-3B, ATP1A4, LGR5, LIN28B, HLA-DMA, SLC27A4, SLC45A2, FOXL2, GLP2R, BLVRB,
APOLD1, CALCB, TJP3, MGMT, SELENOW, ACOT13, ELAVL3, LCA10, PSENEN, RNASE1, SPTB, PLA2G2D, TBXA2R, GATA4, CXCR4, CAMP, GAA, MYD88, MYOD1, GZMB, GDF11, PNN, KCNQ5, FRY, SMO
